Organism: Arabidopsis thaliana
Source: Gene Ontology annotations
Aspect: biological process
Evidence codes: IBA biological aspect of ancestor; IEA electronic annotation

Genes annotated directly (2):
- NEET (2 iron, 2 sulfur cluster binding protein): involved in, IEA
- AT3G12010 (C18orf8): involved in, IEA; IBA

Genes annotated directly: involved in, IBA (4):
AT3G61960, AT1G49180, RAPTOR1, RAPTOR2

Further genes annotated to more specific terms (15):
AT2G45260, AT3G28430, AT5G06830, AtATG18a, ATCES1, ATG10, BAG6, BIN2, HVA22D, IRE1-1, KIN10, RABG3B, RNS2, TOR, WRKY33

GO term: regulation of autophagy
Any process that modulates the frequency, rate or extent of autophagy. Autophagy is the process in which cells digest parts of their own cytoplasm.
Identifier: GO:0010506
Parent terms: is a regulation of catabolic process
Regulates: regulates autophagy
Child terms with annotated genes: negative regulation of autophagy (5); positive regulation of autophagy (10); regulation of macroautophagy (4)
